Sweet syndrome
Xenopus tropicalis, Alliance of Genome Resources disease annotations

A skin disease that is characterized by sudden onset of well defined tender plaques or nodules accompanied by fever, arthralgias, ocular inflammation, headaches and, rarely, oral or genital lesions.

Identifier: DOID:0080746
Synonyms: acute febrile neutrophilic dermatosis; AFND; Gomm-Button disease; PAAND; pyrin-associated autoinflammatory disease; SS
Parent terms: is a allergic disease; is a syndrome; is a Erythema
Evidence codes: IEA electronic annotation

Associated genes (2):
- mmp2 (matrix metallopeptidase 2): marker via orthology, IEA based on MMP2 (Hsa)
- mmp9.2 (matrix metallopeptidase 9 gene 2): marker via orthology, IEA based on MMP9 (Hsa)
